# Bcl11a (BCL11 transcription factor A)

Organism: Mus musculus
Source: ChIP-Atlas target genes
Method: ChIP-seq peaks within 1 kb of the transcription start site, averaged over public experiments; at most 1,000 genes are listed

Genes ranked by mean peak score (1000):
Sspn, Asmt, Hjurp, A730008H23Rik, Atp6v0a1, Ppan, Psma6, AI467606, Prkab1, Exoc3, Tmem33, Ippk, Isy1, Tmem229b, Mrpl52, Rabgef1, Snrnp200, 1810024B03Rik, Nin, Lonp2, Ppp4c, Exosc4, Mterf1a, Slc22a8, Scamp3,
Zfp384, Pgk1, Rnf185, Eif2s1, Atp6v1d, Nfe2, Rer1, Morn1, Atg16l1, Thumpd3, Armc7, Pigm, Irf2, Atp1a3, Utp3, Prkag1, Uggt1, Nat9, Pnkp, Fgd3, Ccnt1, Med17, Orc5, Ergic2, Fam227b,
Dtwd1, Stfa1, Dynlt1b, Gpatch2l, Pglyrp1, Mars1, Ubxn1, Naa35, Ap5z1, Dtymk, Limk2, Gtf2a2, BC003965, Zfp688, Dhrs11, Tcte3, Dynlt2a2, Ermardl1, Dynlt2a3, Zfp408, Ugt1a6b, Nip7, Gtpbp4, Dguok, Cog8,
Rmnd1, Plin3, Dcph1, Cdk7, Ddx55, Bms1, Tmem41b, Prkd2, Cops7a, Hspa4, Spi1, Or4k51, Emc7, Tollip, Snrpc, Slc16a6, Clec12a, Arsg, Nr1h2, Ccdc97, Dbnl, Abcc10, Sdhc, Mpz, Cox7a2,
Urm1, Ublcp1, Myo1f, Lat, Ermardl2, Clta, Yipf2, Timm29, Zfp512, Ddx21, Ugt1a6a, Rpl27, Echs1, Trem1, Rapgef6, Psmb2, E4f1, Spg11, Ppih, Camkk2, Togaram1, Tnfaip3, Klhl28, Ctsc, Nup54,
Tssk6, Rhot2, Ndufa13, Alkbh3, Lgals3, Zfp984, Rps7, Sucnr1, Slc38a7, Kri1, Atp7a, Zpr1, Rpl27a, Sft2d1, Shld1, Ing4, Ociad1, Taf10, Slc26a11, Sgsh, Tgoln2, Tgoln1, Wdr27, 1600012H06Rik, Hal,
Dhrs9, Vps4b, Acbd5, Rgs1, Kifc1, Dcaf12, Gclm, Vrk1, Tmppe, Tax1bp1, Gapdh, Itpr3, Zfp623, Sec31a, Eef1g, Zfp963, Rffl, Cnot4, Arpc3, Slc35a5, Lcn2, Lamtor3, Atg3, Rab5if, Epn1,
Dhx8, Bhlhe40, Rhobtb1, Pgam5, Tnpo3, Tmem208, Sec22b, Fbxl9, Eif2b5, Coro1b, Ptgr2, Nvl, Nars1, Chid1, Nfkbil1, Il1rn, Gle1, Atp6v1g2, Trem3, Ttc1, Supt4a, Rrp15, Zfp622, Rnf149, Prr14l,
Prdx6, Klhl20, Itgb1bp1, Cpsf3, Tnfsf14, Fbxo40, Timmdc1, Snu13, Rnf20, Zc3h18, Tmem222, Nup153, Gpatch4, Tmem230, Tbc1d15, Stk4, Ssbp1, Gck, Rab7, Pafah2, Smim15, Sf3b4, Rps3a1, Slc34a3, Rasa1,
Dynlt2b, Pdss1, Nedd9, Fam220a, Psmd7, Ssr2, Nol8, Cenpp, Cstdc5, Milr1, Mdn1, Bank1, Clptm1l, Arpc2, Topbp1, Nub1, Nop2, Tatdn1, Snx8, Ndufb9, Mogs, Mob4, Mettl6, Eaf1, A130010J15Rik,
Srp19, Atg5, Rbm19, Med10, Lnpep, Slc15a3, Ifnar1, Fut7, Dclre1c, Snupn, Arl11, Rsl1d1, Nop58, Gnai3, Trpv2, Rac2, Trim25, Mad1l1, Ilrun, Cnot10, Fhit, Nrg4, Btf3, Tmx1, Ssna1,
Anapc2, Amz2, Cox5b, Cdk12, Atp11b, Apobec3, Gpn2, Rps13, Paxx, Malsu1, Exoc7, D8Ertd738e, Ccl3, Trmt112, Slc2a3, Prdx5, Casc3, Aasdh, Ermard, Ccnl1, Zmym6, Lyl1, Tpm3, Tmf1, Snx3,
Myl6b, Elof1, Taf1a, Psen1, Fn3k, Bbs4, Tut7, Surf6, Cenpw, Ube2j2, Pcyt1a, Nat10, Spns3, Mrpl45, Dusp5, Zfp655, Serinc5, Med27, Il18rap, Fancd2, Emc3, Ddhd2, Sf3b6, Rps11, Lrrc8a,
Fam8a1, Cpt2, Eya2, Dars2, Cap1, Txn2, Cd2bp2, Rpl30, Pik3cg, Mocos, Kat7, Il6ra, Eif3h, Uspl1, Uba6, Tmem154, Srfbp1, Pdcd2, Irf9, Morc3, Fbxw7, Nup35, Nme1, Exosc3, Als2,
Nfkbie, Gm2a, Clint1, Uvssa, Snip1, Ppil2, Pik3ca, Dnali1, U2surp, Etf1, Serhl, Sap30bp, Rfc2, Recql5, Mcm2, Soat2, Tbp, Smim14, Sde2, Rpl37, Tyw2, Sdhaf2, Rnf220, Mcfd2, Mad2l1,
Hcar2, Cpsf7, Zxdc, Ubac2, Tmem87a, Smad4, Polr2m, Malt1, Hnrnpf, Ganc, Eif4ebp2, Birc2, Ap5s1, S100a3, Tfip11, Snf8, Ppp1cb, Dhx36, Smg8, Pigt, Arhgap45, Utp15, Szt2, Smarcc1, Rrn3,
Ptpn11, Med8, Hilpda, Gba1, Odad1, Avpi1, Ankra2, Exoc1, Dedd2, Cct2, Smc6, Rundc1, Ptges3l, Prpf38a, Plekhf2, Orc1, Khdc4, Gen1, Tbrg1, Rfesd, Pan2, Napg, Med4, Flot1, Wdsub1,
Larp4, Kdsr, Gmfb, Rgs19, Ccm2, Anxa5, 1810062G17Rik, Slc16a13, Selenok, Pdcd7, Krr1, Itprid2, Iqgap1, Ercc3, Dctn4, Ccnt2, Ascc2, Prpf6, B3gat3, Trpm7, Nsfl1c, Hps5, Haus1, Gtf2h1, Ddit3,
Ccny, Rpl31, Xpnpep3, Ubxn4, Tbl3, St13, Nucb1, Msrb1, Hacd4, Slc37a4, Rpl23, Or10aa1, Nup50, Mterf1b, Mcoln1, Degs1, Pira7, Pira6, Pira4, Pira11, Mknk2, Gm14548, Zfp719, Sf3a3, Zfp268,
Usp8, Gdpgp1, Cib1, Cd300lf, Alg1, Ahcyl1, Abhd11, Zfp54, Tmem198b, Rars2, Ppp1r11, Orc3, Dnajc14, Cstf3, Cks2, Actr3, Zfp865, Tbc1d13, Slc17a5, Rbm39, Fkbp1a, Eif4a1, Clns1a, Zscan12, Nup107,
Nolc1, Coa6, BC004004, Asxl2, Aldh3a2, Syf2, Cfap20, Smpd1, Ngrn, Ranbp2, Crebzf, Colgalt1, Aopep, Ykt6, Vdac2, Pdcd6, Hmgxb3, Zfp36l1, Taco1, Prrg2, Nosip, Nol10, Abhd1, Ost4, Acbd3,
Usp3, Tbpl1, Slc35e3, Sec61a1, Scrn3, Ppid, Pip4k2c, P2rx1, Cirsr, Chmp1b, Tssc4, Tomm20, Osbpl11, Fbxo3, 4931422A03Rik, Rpia, Stk38, Runx3, Nsun6, Ncapg2, Clca4b, Cfp, Arl5b, Taf2, Nit2,
Atp6v0e, Arih2, Nars2, Mrps16, Mill2, Vcf1, Exosc5, Dhx16, Mtnap1, Calr, Bckdha, Arl8b, Actr2, Sf3b1, Rnf115, Ppm1g, Polr3c, Dnase2b, D030056L22Rik, Agl, Zfp35, Tfb2m, Spty2d1, Sptbn1, Slc7a11,
Slc15a4, Serac1, Rmc1, Plec, Pfas, Ndufs5, Mrps33, Gtf2h5, Fam111a, Cnst, 1700066M21Rik, Pxn, Hnrnpa2b1, Cbx3, Tmem127, Rpl34-ps1, Rpl34, Ndufa10, Cox18, Ciao1, Ccdc15, Strip1, Saysd1, Raf1, Phb2,
Emg1, Cdk4, Uso1, Txnl4b, Ndufb6, G3bp2, Dhx38, Cd276, Atp6v0d1, Tcf4, Strada, Rab6a, Polr2j, Nlrp3, Haus6, Aaas, Usp32, Uchl5, Vma12, Ro60, Poldip2, Med7, Cltc, Casp8ap2, Skic8,
St7, Spata33, Nmt2, Mtpn, Mlf2, Kdm5a, Cyp11a1, Chmp1a, Zfp944, Zfp758, Vps26a, Trp53rkb, Slc29a3, Prpf18, Pex16, Pak2, Nmd3, Ireb2, Hinfp, Dhx9, Amn1, Ttll1, Rrm2b, Lrrfip1, Hnrnpd,
Gtf3a, Ddx18, Bcl7b, Asb1, Ankrd42, Xpc, Uqcc1, Ttc17, Tsg101, Tmem19, Tmem123, Riok1, Pgam1, Lsm3, Dhx33, Cage1, Zfp62, Unc50, Slx1b, Rps6, Lonp1, Git2, Gas7, Coa5, Catsperd,
Bola2, Arln, Zfp13, Zc3h10, Tomm5, Esyt2, Copg1, Ap1g1, Ubap2l, Tom1, Psmg1, Pld3, Nup214, Ipp, Evi2a, Evi2, Dr1, Ccl24, Ltap1, 2310022A10Rik, Sumo1, Nup155, Nsun5, Kctd20, F2r,
B4galt1, Serp1, Eif2a, Clptm1, Ccdc86, Asb6, Ywhab, Mknk1, Med18, Golga5, Eya3, Clic4, Arpc1a, Urgcp, Tsga10, Sugt1, Ppie, Parp2, Mthfsd, Fbxl3, Ddx46, Atp13a1, Tspyl1, Tnks2, Cdc50a,
Tfam, Tec, Stk40, Senp1, Pfkm, Ctbs, Arid3b, Appl2, Ythdf3, Washc4, Tmem50b, Snrpe, Ppip5k2, Nop9, Nfx1, Mbd1, Ly96, Gin1, Dhrs1, Wdr77, Thap12, Scand1, Rpl29, Opa3, Ncstn,
Mei4, Copa, Cnbd2, Atp5pb, Zfp7, Ube3b, Slc35a4, Rmdn3, Kctd10, Gtf2h3, Eif2b1, Eif1, Dvl1, Dnajc11, Arpc5l, Apbb3, Tecpr2, Runx1, Rpl9, Rc3h2, Pcnp, Lias, Kif20b, Cinp, Atf2,
Wdr5, Tex2, Sntb2, Mindy2, Lamp1, Diablo, Card19, Noazfp, Wdr3, Tiprl, Rpsa, Polg, Pold1, Mpp4, Aurkaip1, Zfp740, Zfp119a, Trappc8, Timm8b, Sdhd, Noc2l, Mctp1, Ly6c2, Dennd6a, Cwc25,
Ccser2, Sirt6, Rtn3, Ramac, Pi16, Phf20l1, Ncbp2, Mgat1, Evi2b, Ankrd24, Ncbp2as2, Thg1l, Rpap2, Rbm22, Ptpn23, Pold3, Napsa, Mib1, Mettl8, Hif1an, Glmn, Gas2, Dcaf17, Dad1, Cacybp,
Abhd4, Abhd18, Zfp790, Scap, Orc4, Mbd5, Haao, Crk, Zzef1, Wdr75, Utp23, Slc30a6, Ovca2, Mtf2, Morc2a, Hdac5, Fbp2, Fam53a, Daxx, Cyb5d2, Chmp5, Cdpf1, Bag1, Avl9, Acox3,
Srd5a3, Relch, Prkag2, Pitpnb, Pign, Or4e2, Ccdc9, Bard1, Wdr45b, Stub1, Sirt1, Ppp1ccb, Ppp1cc, Nrbf2, Ilf3, Golga7, Eif6, Clk4, Baz1b, BC049762, Arhgap24, Stx7, S100a9, Rab5a, Ppwd1,
Manbal, Ltn1, Limd2, Eif4b, Edrf1, Eapp, Cenpk, Adgre1, Tmem250, Taf1c, Psmd8, Pptc7, Naa30, Mars2, Hp, Cdan1, Taf12, Sh3gl1, Ppp1r2, Nadsyn1, Dhcr7, Alox5ap, Ube2q1, Trmt10c, Naf1,
Mtmr14, Map2k7, Faf2, Xrn2, Tomm6, Slc39a6, Ppp4r3b, Mapkapk2, Ggnbp2, Elp2, Ddb2, Cstdc6, Chd8, Cdc6, Arnt, Ube2d3, Serpina3g, Serpina3f, Scpep1, Rbks, Rars1, Ptp4a2, Psen2, Polg2, Pdk1,
Niban1, Mettl23, Derl1, Babam2, Srrm2, Slc19a2, Sertad2, Mideas, Grsf1, Mettl13, Washc2, Vps52, Tex10, Rps18, Pygo2, Prdx3, Ppil4, Pik3c3, Metap1, Isca1, Hgh1, Cstf2, Adpgk, Zfp943, Zfp942,
Zfp715, Vars1, Slc25a32, Rexo5, Picalm, Nek9, Mcl1, Gmfg, Eri2, Dcaf13, D17H6S56E-5, C2cd2, Ube3c, Txnip, Trim41, Tk2, Rmdn1, Or4c3, Neil3, Ndufaf7, Lsm8, Cebpz, AW549877, Zfp53, Msh6,
Lims1, Ddx24, Cyth1, Aldoa, Urod, Ssu72, Sec24a, Sart1, Hint1, Hectd3, Grpel2, Arih1, Actb, Acsl1, Tmem126a, Rab3gap2, Pbrm1, Il16, Etfrf1, Dock10, Diaph1, Dgcr6, Nopchap1, Csnk1a1, Cc2d1b
